CG12260
Drosophila melanogaster, TFLink, small- and large-scale evidence

Targets (32):
alien, anne, Bdp1, Boot, CG10602, CG13016, CG13018, CG6565, CG8079, CHMP2B, eIF2Bbeta, ey, fray, l(3)80Fg, mRpL13, mRpL41, myo, Nacalpha, Nup37, p120ctn, p120ctn-RA, ph-p, PlexB, RpL17, RpL37-1,
RpS27, RpS3A, Sox102F, stwl, Tcs5, Try29F, Ugalt
